PD213901
Homo sapiens, Probes & Drugs

Targets (7):
- FFP: biochemical pActivity 5.45
- MAPK1 (mitogen-activated protein kinase 1): biochemical pActivity 4.9
- RORC (RAR related orphan receptor C): biochemical pActivity 4.9
- CACNA1B (calcium voltage-gated channel subunit alpha1 B): biochemical pActivity 5.12
- MAPT (microtubule associated protein tau): biochemical pActivity 4.68
- NPSR1 (neuropeptide S receptor 1): biochemical pActivity 4.6
- APBA1 (amyloid beta precursor protein binding family A member 1): biochemical pActivity 5.12
